positive regulation of exosomal secretion
Homo sapiens, miEAA, miRPathDB GO Biological process mature

microRNAs (1):
- hsa-miR-5681a
